Organism: Danio rerio
Source: Gene Ontology annotations
Aspect: molecular function
Evidence codes: IBA biological aspect of ancestor; IDA direct assay; IEA electronic annotation; IMP mutant phenotype

Genes annotated directly (4):
- prdx1 (peroxiredoxin 1): enables, IEA
- selenou1a (selenoprotein U 1a): enables, IBA
- ubiad1 (UbiA prenyltransferase domain containing 1): enables, IMP PMID:23374346
- vtg1 (vitellogenin 1): enables, IDA PMID:25851517

Further genes annotated to more specific terms (32):
- mb (myoglobin)
- gstk2 (glutathione S-transferase kappa 2)
- txnrd3 (thioredoxin reductase 3)
- mpx (myeloid-specific peroxidase)
- epx (eosinophil peroxidase)
- selenot1a (selenoprotein T, 1a)
- alox5ap (arachidonate 5-lipoxygenase activating protein)
- nxn (nucleoredoxin)
- duox (dual oxidase)
- srxn1 (sulfiredoxin 1 homolog (S. cerevisiae))
- ltc4s (leukotriene C4 synthase)
- sod3b (superoxide dismutase 3, extracellular b)
- gpx4a (glutathione peroxidase 4a)
- pxdn (peroxidasin)
- ptgs1 (prostaglandin-endoperoxide synthase 1)
- cat (catalase)
- gpx2 (glutathione peroxidase 2)
- gpx1a (glutathione peroxidase 1a)
- gstk1 (glutathione S-transferase kappa 1)
- sod1 (superoxide dismutase 1, soluble)
- txnrd2.2 (thioredoxin reductase 2, tandem duplicate 2)
- tpo (thyroid peroxidase)
- gpx4b (glutathione peroxidase 4b)
- gpx3 (glutathione peroxidase 3)
- gsr (glutathione-disulfide reductase)
- cygb1 (cytoglobin 1)
- gpx8 (glutathione peroxidase 8 (putative))
- selenot2 (selenoprotein T, 2)
- cygb2 (cytoglobin 2)
- gpx1b (glutathione peroxidase 1b)
- gsto2 (glutathione S-transferase omega 2)
- gpx9 (glutathione peroxidase 9)

GO term: antioxidant activity
Inhibition of the reactions brought about by dioxygen (O2) or peroxides. Usually the antioxidant is effective because it can itself be more easily oxidized than the substance protected. The term is often applied to components that can trap free radicals, thereby breaking the chain reaction that normally leads to extensive biological damage.
Identifier: GO:0016209
Parent terms: is a molecular_function
Child terms with annotated genes: glutathione-disulfide reductase (NADPH) activity (1); peroxidase activity (21); superoxide dismutase activity (4); thioredoxin-disulfide reductase (NADPH) activity (5); sulfiredoxin activity (1); glutathione dehydrogenase (ascorbate) activity (1)
